LTK (leukocyte receptor tyrosine kinase)
Homo sapiens, KEA3, BioGRID 2021 library

Content: binding partners from BioGRID

Interacting proteins (15):
- KIF14 (kinesin family member 14)
- ERRFI1 (ERBB receptor feedback inhibitor 1)
- DUSP6 (dual specificity phosphatase 6)
- MUS81 (MUS81 structure-specific endonuclease subunit)
- CBL (Cbl proto-oncogene)
- SHC1 (SHC adaptor protein 1)
- RAF1 (Raf-1 proto-oncogene, serine/threonine kinase)
- PTPN1 (protein tyrosine phosphatase non-receptor type 1)
- BRD2 (bromodomain containing 2)
- MTMR14 (myotubularin related protein 14)
- GRB2 (growth factor receptor bound protein 2)
- EGFR (epidermal growth factor receptor)
- PIK3R1 (phosphoinositide-3-kinase regulatory subunit 1)
- TNK2 (tyrosine kinase non receptor 2)
- PLCG1 (phospholipase C gamma 1)
